positive regulation of mitochondrial electron transport, NADH to ubiquinone
Rattus norvegicus, Gene Ontology annotations

Any process that activates or increases the frequency, rate or extent of mitochondrial electron transport, NADH to ubiquinone.

Identifier: GO:1902958
Synonyms: positive regulation of oxidative phosphorylation, NADH to ubiquinone; up regulation of mitochondrial electron transport, NADH to ubiquinone; up regulation of oxidative phosphorylation, NADH to ubiquinone; up-regulation of mitochondrial electron transport, NADH to ubiquinone; up-regulation of oxidative phosphorylation, NADH to ubiquinone; upregulation of mitochondrial electron transport, NADH to ubiquinone
Parent terms: is a positive regulation of cellular respiration; is a regulation of mitochondrial electron transport, NADH to ubiquinone
Regulates: positively regulates mitochondrial electron transport, NADH to ubiquinone
Aspect: biological process
Evidence codes: IEA electronic annotation; ISO sequence orthology; ISS sequence or structural similarity

Genes annotated directly (3):
- Iscu (iron-sulfur cluster assembly enzyme): involved in, IEA; ISO
- Park7 (Parkinsonism associated deglycase): involved in, ISS; ISO
- Pink1 (PTEN induced kinase 1): acts upstream of or within, ISO
